RBM33 (Homo sapiens): relations recorded in curated interaction databases

RBM33 interacts with ACIN1 (BioGRID) [PMID 35271311]; ACTC1 (BioGRID) [PMID 30890647]; ALG13 (BioGRID) [PMID 29395067]; ALYREF (BioGRID) [PMID 35271311]; API5 (BioGRID) [PMID 35271311]; AR (IntAct/BioGRID) [PMID 33640491]; ASCC3 (HPRD) [PMID 17000644]; ATF6B (BioGRID) [PMID 26186194]; ATG16L1 (BioGRID) [PMID 30196744]; ATXN2 (HPRD) [PMID 17000644]; ATXN2L (HPRD) [PMID 17000644]; BAG2 (BioGRID) [PMID 33961781]; BRD2 (BioGRID) [PMID 30554943]; BRD3 (BioGRID) [PMID 30554943]; BRD4 (BioGRID) [PMID 35987950]; BRDT (BioGRID) [PMID 30554943]; C1orf131 (BioGRID) [PMID 34133714]; C8orf82 (BioGRID) [PMID 32877691]; CAAP1 (BioGRID) [PMID 35271311]; CDK8 (IntAct) [PMID 29568061]; CELF1 (BioGRID) [PMID 29395067]; CHTOP (BioGRID) [PMID 35271311]; CLEC4D (BioGRID) [PMID 34709727]; CLEC4E (BioGRID) [PMID 34709727]; CLK3 (HPRD) [PMID 17000644].
RBM33 interacts with CSNK2A1 (IntAct/BioGRID) [PMID 22113938]; CYCS (BioGRID) [PMID 33961781]; DAZL (BioGRID) [PMID 29395067]; DDB2 (HPRD) [PMID 17000644]; DDX39A (BioGRID) [PMID 35271311]; DDX39B (BioGRID) [PMID 35271311]; DHX40 (BioGRID) [PMID 34079125]; DTX2 (BioGRID) [PMID 35198878]; EEA1 (IntAct/BioGRID) [PMID 29568061]; EGLN3 (BioGRID) [PMID 26972000]; EIF4A3 (BioGRID) [PMID 29395067, 35271311]; ELAVL1 (BioGRID) [PMID 19322201, 29395067]; EME1 (IntAct/BioGRID) [PMID 26186194, 28514442, 33961781]; ERH (BioGRID) [PMID 35271311]; ESR1 (IntAct/BioGRID) [PMID 23403292, 31527615]; EWSR1 (BioGRID) [PMID 24999758]; FAM98A (HPRD) [PMID 17000644]; FBXO7 (BioGRID) [PMID 27503909]; FOXG1 (IntAct/BioGRID) [PMID 30021884]; FUBP3 (BioGRID) [PMID 29395067]; FYTTD1 (BioGRID) [PMID 35271311]; GRB2 (IntAct/BioGRID) [PMID 20936779]; GSK3B (IntAct/BioGRID) [PMID 29568061]; HNRNPA1 (BioGRID) [PMID 34079125]; IFT22 (BioGRID) [PMID 22939629].
RBM33 interacts with KDF1 (BioGRID) [PMID 32239614]; KIF14 (BioGRID) [PMID 31586073]; KPTN (IntAct/BioGRID) [PMID 26186194, 28514442, 33961781]; LBX1 (HPRD) [PMID 17000644]; LMNA (IntAct/BioGRID) [PMID 29568061]; LRPAP1 (HPRD) [PMID 17000644]; MAGOH (BioGRID) [PMID 35271311]; MAP2K1 (IntAct/BioGRID) [PMID 26496610]; MCAT (HPRD) [PMID 17000644]; MEIS1 (HPRD) [PMID 17000644]; MYO1C (IntAct/BioGRID) [PMID 26496610]; MYO9B (IntAct/BioGRID) [PMID 26186194, 28514442]; NCBP3 (BioGRID) [PMID 34079125, 35271311]; NCOR2 (HPRD) [PMID 17000644]; NUFIP2 (HPRD) [PMID 17000644]; NUP35 (BioGRID) [PMID 32344865]; NUP50 (BioGRID) [PMID 34079125]; NXF1 (BioGRID) [PMID 29395067]; OGDH (HPRD) [PMID 17000644]; PABPN1 (BioGRID) [PMID 35271311]; PBXIP1 (HPRD) [PMID 17000644]; PLEKHA4 (BioGRID) [PMID 31091453]; PML (HPRD) [PMID 17000644]; PNN (BioGRID) [PMID 35271311]; POLDIP3 (BioGRID) [PMID 35271311].
RBM33 interacts with PRKN (BioGRID) [PMID 35256949, 35987950]; PRPF8 (BioGRID) [PMID 35271311]; RAB5A (IntAct/BioGRID) [PMID 29568061]; RBM8A (BioGRID) [PMID 35271311]; RLF (HPRD) [PMID 17000644]; RNF4 (BioGRID) [PMID 29180619]; RNF43 (BioGRID) [PMID 34702444]; RNPS1 (BioGRID) [PMID 35271311]; RPL35A (BioGRID) [PMID 33961781]; RRP1B (IntAct) [PMID 20926688]; SAFB2 (BioGRID) [PMID 35271311]; SAP18 (BioGRID) [PMID 35271311]; SEM1 (BioGRID) [PMID 24515614]; SLX4 (BioGRID) [PMID 37071664]; SMG7 (BioGRID) [PMID 29395067]; SNRNP200 (BioGRID) [PMID 35271311]; SNW1 (BioGRID) [PMID 35271311]; SORCS3 (BioGRID) [PMID 22939629]; SOX5 (IntAct/BioGRID) [PMID 35140242]; SOX6 (IntAct/BioGRID) [PMID 35140242]; SP7 (IntAct/BioGRID) [PMID 35140242]; STAU1 (BioGRID) [PMID 36232890]; STIP1 (BioGRID) [PMID 33239621]; SUMO2 (HPRD) [PMID 17000644]; SUMO3 (IntAct) [PMID 17000644].
RBM33 interacts with SUPT5H (BioGRID) [PMID 29395067]; TERF1 (BioGRID) [PMID 20811636]; TERF2 (BioGRID) [PMID 20811636]; TGOLN2 (IntAct/BioGRID) [PMID 29568061]; THOC1 (IntAct/BioGRID) [PMID 26496610, 29395067, 35271311]; THOC5 (BioGRID) [PMID 35271311]; THOC7 (IntAct/BioGRID) [PMID 26496610, 35271311]; THRAP3 (BioGRID) [PMID 35271311]; TIA1 (BioGRID) [PMID 29395067]; TIPARP (BioGRID) [PMID 35439318]; TMPRSS2 (BioGRID) [PMID 34709727]; TOMM34 (BioGRID) [PMID 22939629]; TOMM40 (HPRD) [PMID 17000644]; TOP3B (BioGRID) [PMID 34709727]; TRIM14 (BioGRID) [PMID 29053956]; TRIM25 (BioGRID) [PMID 29117863]; TRIM67 (BioGRID) [PMID 36215168]; TRMT2A (BioGRID) [PMID 26186194]; TSR1 (HPRD) [PMID 17000644]; XPO1 (BioGRID) [PMID 26673895]; XRCC6 (BioGRID) [PMID 30585729]; XRN2 (BioGRID) [PMID 29395067]; YES1 (IntAct) [PMID 35044719]; ZC3H11A (BioGRID) [PMID 35271311]; ZC3H14 (BioGRID) [PMID 35271311].
RBM33 interacts with ZIC3 (IntAct/BioGRID) [PMID 35140242]; ZRANB1 (BioGRID) [PMID 35944360].